CSAG2 (Homo sapiens): relations recorded in curated interaction databases

CSAG2 interacts with ACTG2 (IntAct) [PMID 32761762]; ANXA2 (IntAct) [PMID 32761762]; ATP5F1B (IntAct) [PMID 32761762]; ATP6V1B2 (IntAct) [PMID 32761762]; BAG6 (IntAct) [PMID 32761762]; CAMK2D (IntAct) [PMID 32761762]; CCT3 (IntAct) [PMID 32761762]; CPNE1 (IntAct) [PMID 32761762]; CPNE3 (IntAct) [PMID 32761762]; CPNE6 (IntAct) [PMID 32761762]; CPNE7 (IntAct) [PMID 32761762]; CPNE8 (IntAct) [PMID 32761762]; CPSF1 (IntAct) [PMID 32761762]; CT47A1 (IntAct) [PMID 32761762]; CT47A10 (IntAct) [PMID 32761762]; CT47A11 (IntAct) [PMID 32761762]; CT47A12 (IntAct) [PMID 32761762]; CT47A2 (IntAct) [PMID 32761762]; CT47A3 (IntAct) [PMID 32761762]; CT47A4 (IntAct) [PMID 32761762]; CT47A5 (IntAct) [PMID 32761762]; CT47A6 (IntAct) [PMID 32761762]; CT47A7 (IntAct) [PMID 32761762]; CT47A8 (IntAct) [PMID 32761762]; CT47A9 (IntAct) [PMID 32761762].
CSAG2 interacts with CTPS1 (IntAct) [PMID 32761762]; DDB1 (IntAct) [PMID 32761762]; DDX1 (IntAct) [PMID 32761762]; DDX41 (IntAct) [PMID 32761762]; DNAJA1 (IntAct) [PMID 32761762]; DNPEP (IntAct) [PMID 32761762]; DOCK7 (IntAct) [PMID 32761762]; DOCK8 (IntAct) [PMID 32761762]; DST (IntAct) [PMID 32761762]; DYNC1H1 (IntAct) [PMID 32761762]; EEF1A1 (IntAct) [PMID 32761762]; EFTUD2 (IntAct) [PMID 32761762]; FBXO21 (IntAct) [PMID 32761762]; FUS (IntAct) [PMID 32761762]; G6PD (IntAct) [PMID 32761762]; GIGYF2 (IntAct) [PMID 32761762]; HNRNPD (IntAct) [PMID 32761762]; HSPD1 (IntAct) [PMID 32761762]; IDH1 (IntAct) [PMID 32761762]; IGKV3-20 (IntAct) [PMID 32761762]; IGLC2 (IntAct) [PMID 32761762]; IGLC3 (IntAct) [PMID 32761762]; IPO7 (IntAct) [PMID 32761762]; IPO9 (IntAct) [PMID 32761762]; IQGAP1 (IntAct) [PMID 32761762].
CSAG2 interacts with IQGAP2 (IntAct) [PMID 32761762]; IRS4 (IntAct) [PMID 32761762]; ISYNA1 (IntAct) [PMID 32761762]; KIF5B (IntAct) [PMID 32761762]; KIF5C (IntAct) [PMID 32761762]; LANCL1 (IntAct) [PMID 32761762]; LRCH2 (IntAct) [PMID 32761762]; MAN2C1 (IntAct) [PMID 32761762]; MAPK3 (IntAct) [PMID 32761762]; MATR3 (IntAct) [PMID 32761762]; MCM2 (IntAct) [PMID 32761762]; MRPS27 (IntAct) [PMID 32761762]; MYO1B (IntAct) [PMID 32761762]; NID1 (IntAct) [PMID 32761762]; PJA1 (BioGRID) [PMID 21461837]; POLRMT (IntAct) [PMID 32761762]; PPP2R1A (IntAct) [PMID 32761762]; PPP2R2A (IntAct) [PMID 32761762]; PPP3R1 (IntAct) [PMID 32761762]; PRDX1 (IntAct) [PMID 32761762]; PRPF8 (IntAct) [PMID 32761762]; PRPS1 (IntAct) [PMID 32761762]; PRPS2 (IntAct) [PMID 32761762]; PSMD2 (IntAct) [PMID 32761762]; PUF60 (IntAct) [PMID 32761762].
CSAG2 interacts with RANBP2 (IntAct) [PMID 32761762]; RPL11 (IntAct) [PMID 32761762]; RPS10 (IntAct) [PMID 32761762]; RPS19 (IntAct) [PMID 32761762]; RPS20 (IntAct) [PMID 32761762]; RPS3A (IntAct) [PMID 32761762]; RPS4X (IntAct) [PMID 32761762]; RPS7 (IntAct) [PMID 32761762]; RUVBL1 (IntAct) [PMID 32761762]; SF3B2 (IntAct) [PMID 32761762]; SF3B3 (IntAct) [PMID 32761762]; SIRT1 (IntAct) [PMID 32761762]; SLC25A4 (IntAct) [PMID 32761762]; SMARCC1 (IntAct) [PMID 32761762]; SMARCC2 (IntAct) [PMID 32761762]; SNRNP200 (IntAct) [PMID 32761762]; SPANXA1 (IntAct) [PMID 32761762]; SPANXA2 (IntAct) [PMID 32761762]; SPANXB1 (IntAct) [PMID 32761762]; SPANXD (IntAct) [PMID 32761762]; SPANXN4 (IntAct) [PMID 32761762]; ST13 (IntAct) [PMID 32761762]; TESC (IntAct) [PMID 32761762]; TNPO3 (IntAct) [PMID 32761762]; TNRC6B (IntAct) [PMID 32761762].
CSAG2 interacts with TP53 (IntAct) [PMID 32761762]; UBR4 (IntAct) [PMID 32761762]; UBR5 (IntAct) [PMID 32761762]; UGP2 (IntAct) [PMID 32761762]; VCL (IntAct) [PMID 32761762]; XPO1 (IntAct) [PMID 32761762]; XPO7 (IntAct) [PMID 32761762]; YBX1 (IntAct) [PMID 32761762]; YWHAE (IntAct) [PMID 32761762].